Inh L1-2 VIP HTR3A, allen brain
Homo sapiens, Human Reference Atlas ASCT+B tables

Located in: Primary motor cortex
Organ: allen brain
References: Bakken, Trygve E et al. 2021. “Comparative Cellular Analysis of Motor Cortex in Human, Marmoset and Mouse.” Nature 598 (7879): 111–19. https://doi.org/10.1038/s41586-021-03465-8.; https://doi.org/10.1038/s41586-021-03465-8

Gene markers (2):
- HTR3A (5-hydroxytryptamine receptor 3A)
- LOC105373642
